# intestinal pseudo-obstruction

Organism: Xenopus tropicalis
Source: Alliance of Genome Resources disease annotations
Evidence codes: IEA electronic annotation

A colonic disease that is characterized by bowel obstruction resulting from impairment of the muscle contractions that move food through the digestive tract.

Associated genes (5):
- myh11 (myosin heavy chain 11): implicated via orthology, IEA based on MYH11 (Hsa)
- nup35 (nucleoporin 35kDa): implicated via orthology, IEA based on Nup35 (Mmu)
- pten (phosphatase and tensin homolog): implicated via orthology, IEA based on Pten (Mmu)
- spry2 (sprouty RTK signaling antagonist 2): implicated via orthology, IEA based on Spry2 (Mmu)
- tlx2 (T cell leukemia, homeobox 2): implicated via orthology, IEA based on Tlx2 (Mmu)

Further genes annotated to more specific terms (9):
lmod1 chrm3 mylk myl9 acta2 sgo1 erbb3 flna rrm2b

Identifier: DOID:0080072
Synonyms: chronic idiopathic intestinal pseudo-obstruction; chronic intestinal pseudo-obstruction; chronic intestinal pseudoobstruction; deficiency of argyrophil myenteric plexus; enteric neuropathy; familial visceral neuropathy, autosomal recessive
Parent terms: is a colonic disease; is a ileus; is a nervous system disease
Child terms with annotated genes: chronic atrial and intestinal dysrhythmia (1); megacystis-microcolon-intestinal hypoperistalsis syndrome (6); mitochondrial DNA depletion syndrome 8A (1); neuronal intestinal dysplasia type A (1); X-linked chronic idiopathic intestinal pseudo-obstruction (1); Familial Visceral Myopathy (6)
